Organism: Canis lupus familiaris
Source: Gene Ontology annotations
Aspect: biological process
Evidence codes: IEA electronic annotation

Genes annotated directly (1):
- ABCG2 (ATP binding cassette subfamily G member 2): involved in, IEA

GO term: renal urate salt excretion
The elimination of urate salt or uric acid from peritubular capillaries (or surrounding hemolymph in invertebrates) into the renal tubules to be incorporated subsequently into the urine.
Identifier: GO:0097744
Parent terms: is a renal tubular secretion
